Organism: Rattus norvegicus
Source: Gene Ontology annotations
Aspect: molecular function
Evidence codes: IBA biological aspect of ancestor; IDA direct assay; IEA electronic annotation; IMP mutant phenotype; ISO sequence orthology; NAS non-traceable author statement; TAS traceable author statement

Genes annotated directly (9):
- Adgb (androglobin): enables, IEA
- Capn1 (calpain 1): enables, IMP PMID:11893336; IDA PMID:17429681; IDA PMID:22711986; IEA; 2 more
- Capn10 (calpain 10): enables, NAS PMID:15471947; IDA PMID:16790502; IEA; IBA; 1 more
- Capn2 (calpain 2): contributes to, IDA PMID:7982961 | enables, IDA PMID:14976200; IDA PMID:17402852; IDA PMID:17429681; IDA PMID:22711986; 3 more
- Capn3 (calpain 3): enables, IDA PMID:11904300; TAS PMID:12663060; IEA; IBA; 1 more
- Capn7 (calpain 7): enables, IEA
- Capn8 (calpain 8): enables, IEA; IBA; ISO
- Capn9 (calpain 9): enables, TAS PMID:9524069; IEA; IBA
- Capns1 (calpain, small subunit 1): contributes to, IDA PMID:7982961 | enables, ISO

Genes annotated directly: enables, IEA; IBA (5):
Capn11, Capn12, Capn13, Capn15, Capn5

Shown not to apply (1):
- Capn6 (calpain 6): enables, IBA

GO term: calcium-dependent cysteine-type endopeptidase activity
Catalysis of the hydrolysis of nonterminal peptide bonds in a polypeptide chain by a mechanism using a cysteine residue at the enzyme active center, and requiring the presence of calcium.
Identifier: GO:0004198
Parent terms: is a cysteine-type endopeptidase activity
